HP_INVASIVE_FUNGAL_INFECTION
Homo sapiens, MSigDB 2026.2.Hs, Human Phenotype Ontology

Invasive fungal infection. Fungal infection characterized by invasion of host tissues. [PMID:24718393]

Exact source: HP:0020101

Members (5):
- AK2 (adenylate kinase 2)
- FOXN1 (forkhead box N1)
- IKBKG (inhibitor of nuclear factor kappa B kinase regulatory subunit gamma)
- ITPR3 (inositol 1,4,5-trisphosphate receptor type 3)
- NFKBIA (NFKB inhibitor alpha)
